Gene set: PMC9276750-41416 2022 1748 MOESM4 ESM.docx-0-Genes Sign DOWN In FAP Tumor Cells
Species: Homo sapiens
Database: Enrichr library Rummagene signatures
Study: PMC9276750
Set type: gene sets mined from supplementary tables of open-access papers
Resource: https://rummagene.com/

Labelled down (373):
HSPG2, CEACAM7, CYSRT1, PKM, ABHD11, QSOX1, LDHA, PRDX5, AMN, ITGB4, KRT17, PHLDA3, ASS1, GPX4, SULT2B1, LPIN2, DEPP1, ALDOA, LMO7, CXCL6, SLC6A14, FUS, TSPAN8, ADAM9, MAP1LC3A,
TMEM63A, RNMT, RHOB, PELI1, BAIAP2L1, SOD2, ITGB1, PSG3, TSPYL2, ACHE, FLNB, DYNC2I1, RNF103, GBP1, DSG2, ARHGAP27, CAVIN3, CDKN2A, AVPI1, S100A2, ITGA3, SLC38A2, HES1, TCIM, PLAU,
CCNL1, PLS1, TRIM29, ARL6IP1, KLF2, HSBP1L1, ERO1A, SLC17A9, PRSS3, PSAP, LMTK3, KRT6A, PKN2, GBP3, PERP, EPS8L1, HMGA1, CARHSP1, CTSE, SAT1, HSPA1A, AFDN, TRPM4, PLAAT3, CRYBG2,
SUN2, LAMC2, SDC4, ECM1, MT-ND5, TMBIM1, DHRS9, RHOC, HK2, TAX1BP1, ERBIN, GRN, MET, ID2, RDH10, ST14, WFDC3, CDKN2B, SOX4, IER5L, PTBP3, NOSIP, GNAI2, TNFAIP3, NR1D1,
RNF223, AGRN, ARRDC2, FOS, PLEC, S100A6, CXADR, SRD5A3, CTNNA1, DNAJC5, KRT6C, TMC5, ECE1, SCAND1, BCL2L1, SPINT1, DTX2, RSRC2, CFLAR, TLE5, CTSS, MYO7B, LCN2, PRSS1, CD55,
HEXIM1, SUN1, CXCL2, EGLN3, N4BP2L2, UBB, PKP3, IFI27L1, TCF25, TMSB10, EMP3, TFF2, APOL1, S100A4, VWA1, TXNIP, IFI27, JUND, TRIM31, ABCA7, NFKBIZ, MT-ND4L, EMP1, TFF1, DUOXA2,
MAP1LC3B, PLK3, JPT1, CXCL5, MSLN, SPON2, APLP2, CKB, TMPRSS2, CEACAM6, CD59, RASSF7, CAV2, YPEL5, PRSS3P2, EPS8L2, IL23A, EPS8, SMIM5, TMSB4X, ANXA3, MVP, ZFP36L1, NTHL1, CAPN2,
PIM1, SPTAN1, DUSP5, MACC1, ADAMTS9, PLAT, SELENOW, CCL20, ID1, LITAF, ANXA1, SLPI, GCNT3, RRAS, PSG6, NIBAN2, PSG1, HSPA1B, HIP1R, POLR2J2, PTTG1IP, S100A11, PPARD, H2AJ, ITGB8,
ZMYND8, ALS2CL, CEACAM5, SPATS2L, CCND1, DYNLRB1, TMC6, CLIC3, PDZK1IP1, SLC6A8, PMEPA1, LAMB3, KLK8, TMEM120B, RSRP1, TIMP1, RHOD, SLC44A4, EFHD2, UNC93B1, CIB1, AHNAK2, DSP, CST6, GTF2I,
COX6B2, ABTB1, DYNC1I2, VAMP8, HP1BP3, GOLM1, ELF3, RND3, JUP, PGK1, IRF7, UBE2H, MT2A, CTSD, RAMP1, SDCBP2, MLPH, SLC16A3, TAF7, CXCL3, IER5, CDKN1C, UPP1, VPS4B, FLNA,
APOL2, DUSP1, PRSS8, OSR2, GUCA2A, RAB4B, TMEM160, GBP2, TSPAN1, ELOB, RRBP1, NDRG1, MALL, PTGS2, DUOX2, PLOD2, USP53, SDC1, JUN, KLK10, GPRC5A, HSPB1, PLCXD1, MYL12B, CTSZ,
EHBP1L1, TM4SF1, MYL9, MUC3A, CEBPB, KRT23, CAMK2N1, HERPUD1, H2BC5, TTF1, CDH1, CD24, ANGPTL4, TNNC2, SQSTM1, CSTB, SERPINE2, TLE4, TAX1BP3, PSG8, MAP1LC3B2, MUC1, RHOF, WSB1, PSG9,
PSG4, CLTB, CDA, POLR2J, PIEZO1, RNASET2, POLR2J3, DUSP10, AMIGO2, TP53INP2, ARHGEF16, KMT2E, ISG20, S100A10, MXD1, IFI27L2, MMP14, PRP4K, KRT7, ARRDC4, YPEL3, MYH14, KRT19, SEMA3B, CAPG,
ABL2, MUC3B, MELTF, HOOK3, ISG15, MMP7, PSG7, GADD45B, MT1X, MUC4, MAFB, CEACAM1, PRSS22, KCNN4, G0S2, PSCA, EFNA1, DDIT4, PRSS2, IFRD1, FDPS, CD44, TSC22D3, TIMP2, KRT6B,
SLC25A29, CLDN23, COL6A1, DOCK6, PLCG2, PPP1R16A, CLOCK, S100A13, MYO6, FAM3C, TAGLN, DST, TMEM165, VEGFA, MST1R, MYL12A, EGR1, RHBDF1, PLXNB2, CTSA, CXCL1, MAL2, ADAM8
